Alx3 (aristaless-like homeobox 3)
Mus musculus, RegNetwork

Targets (1):
- Jdp2 (Jun dimerization protein 2)
